# mitochondrial tRNA 3'-end processing

Organism: Aspergillus nidulans FGSC A4
Source: Gene Ontology annotations
Aspect: biological process
Evidence codes: IBA biological aspect of ancestor

The process in which the 3' end of a pre-tRNA molecule is converted to that of a mature tRNA in the mitochondrion.

Genes annotated directly (1):
- ANIA_00951 (tRNase Z): involved in, IBA

Identifier: GO:1990180
Synonyms: tRNA 3' processing in mitochondria; tRNA 3' processing in mitochondrion; tRNA 3'-end processing in mitochondria
Parent terms: is a mitochondrial RNA 3'-end processing; is a tRNA 3'-end processing; is a mitochondrial tRNA processing
